Organism: Homo sapiens
Source: miEAA, NPInter mature

microRNAs (77):
- hsa-miR-363-5p
- hsa-miR-494-3p
- hsa-miR-96-5p
- hsa-miR-373-3p
- hsa-miR-708-3p
- hsa-miR-3666
- hsa-miR-106b-3p
- hsa-miR-34c-5p
- hsa-miR-4295
- hsa-miR-16-1-3p
- hsa-miR-330-3p
- hsa-miR-449b-3p
- hsa-miR-3167
- hsa-miR-4429
- hsa-miR-372-3p
- hsa-miR-323a-3p
- hsa-miR-520e-3p
- hsa-miR-520d-5p
- hsa-miR-18a-3p
- hsa-miR-6835-3p
- hsa-miR-454-3p
- hsa-miR-155-3p
- hsa-miR-532-3p
- hsa-miR-18b-5p
- hsa-miR-92a-1-5p
- hsa-miR-3139
- hsa-miR-154-3p
- hsa-miR-410-3p
- hsa-miR-519d-3p
- hsa-miR-93-3p
- hsa-miR-19b-1-5p
- hsa-miR-367-3p
- hsa-miR-520c-3p
- hsa-miR-130a-3p
- hsa-miR-141-3p
- hsa-miR-302b-3p
- hsa-miR-139-3p
- hsa-miR-302d-3p
- hsa-miR-502-5p
- hsa-miR-3129-5p
- hsa-miR-20b-3p
- hsa-miR-28-3p
- hsa-miR-25-3p
- hsa-miR-487a-3p
- hsa-miR-199b-5p
- hsa-miR-302e
- hsa-miR-4262
- hsa-miR-490-3p
- hsa-miR-495-3p
- hsa-miR-520a-5p
- hsa-miR-301b-3p
- hsa-miR-489-3p
- hsa-miR-200a-5p
- hsa-miR-320c
- hsa-miR-320d
- hsa-miR-449a
- hsa-miR-205-5p
- hsa-miR-130b-3p
- hsa-miR-200c-3p
- hsa-miR-103a-2-5p
- hsa-miR-33a-3p
- hsa-miR-5688
- hsa-miR-301a-3p
- hsa-miR-501-3p
- hsa-miR-520b-3p
- hsa-miR-217-5p
- hsa-miR-320b
- hsa-miR-520f-3p
- hsa-miR-199a-5p
- hsa-miR-221-3p
- hsa-miR-92b-3p
- hsa-miR-302a-3p
- hsa-miR-30b-3p
- hsa-miR-377-3p
- hsa-miR-106a-3p
- hsa-miR-181b-3p
- hsa-miR-34a-3p

microRNA set: MIR1792
